positive regulation of synaptic vesicle endocytosis
Bos taurus, Gene Ontology annotations

Any process that activates or increases the frequency, rate or extent of synaptic vesicle endocytosis.

Identifier: GO:1900244
Synonyms: up regulation of synaptic vesicle endocytosis; up-regulation of synaptic vesicle endocytosis; upregulation of synaptic vesicle endocytosis
Parent terms: is a positive regulation of endocytosis; is a regulation of synaptic vesicle endocytosis; is a positive regulation of synaptic vesicle recycling
Regulates: positively regulates synaptic vesicle endocytosis
Aspect: biological process
Evidence codes: IEA electronic annotation

Genes annotated directly (2):
- ABCA13 (ATP binding cassette subfamily A member 13): involved in, IEA
- TOR1A (torsin family 1 member A): involved in, IEA
